Phenotype: resistance to chemicals: increased (polymyxin B2)
Species: Saccharomyces cerevisiae S288C
Database: Saccharomyces Genome Database phenotype annotations
Parent terms: is a resistance to chemicals: increased

Genes whose perturbation gives this phenotype (2):
- LOG1 (Log1p): null, large-scale survey PMID:10407277
- SPO21 (Spo21p): null, large-scale survey PMID:10407277
